# CACNA1C-AS1

Organism: Homo sapiens
Source: Enrichr library lncHUB lncRNA Co-Expression
Set type: genes whose expression correlates most with the named gene across public RNA-seq samples
Resource: https://amp.pharm.mssm.edu/lnchub/

Genes (100):
- ACTA2 (actin alpha 2, smooth muscle)
- ACTG2 (actin gamma 2, smooth muscle)
- ADA (adenosine deaminase)
- ARL5C (ARF like GTPase 5C)
- ASB2 (ankyrin repeat and SOCS box containing 2)
- BAG2 (BAG cochaperone 2)
- C8orf88 (chromosome 8 open reading frame 88)
- CACNA1C (calcium voltage-gated channel subunit alpha1 C)
- CALD1 (caldesmon 1)
- CARMIL2 (capping protein regulator and myosin 1 linker 2)
- CBFA2T3 (CBFA2/RUNX1 partner transcriptional co-repressor 3)
- CCR9 (C-C motif chemokine receptor 9)
- CD1A (CD1a molecule)
- CD1B (CD1b molecule)
- CD1C (CD1c molecule)
- CD1E (CD1e molecule)
- CD247 (CD247 molecule)
- CD3D (CD3 delta subunit of T-cell receptor complex)
- CD3E (CD3 epsilon subunit of T-cell receptor complex)
- CD8B (CD8 subunit beta)
- CERKL (CERK like autophagy regulator)
- CNN1 (calponin 1)
- CSRP1 (cysteine and glycine rich protein 1)
- DACT3 (dishevelled binding antagonist of beta catenin 3)
- DNTT (DNA nucleotidylexotransferase)
- ELOVL4 (ELOVL fatty acid elongase 4)
- FBXL22 (F-box and leucine rich repeat protein 22)
- FILIP1 (filamin A interacting protein 1)
- FILIP1L (filamin A interacting protein 1 like)
- FLNA (filamin A)
- FLNC (filamin C)
- FNBP1 (formin binding protein 1)
- GRAP2 (GRB2 related adaptor protein 2)
- HMCN2 (hemicentin 2)
- IRAG1 (inositol 1,4,5-triphosphate receptor associated 1)
- ITGB1BP2 (integrin subunit beta 1 binding protein 2)
- JPH2 (junctophilin 2)
- KANK2 (KN motif and ankyrin repeat domains 2)
- KCNMA1 (potassium calcium-activated channel subfamily M alpha 1)
- KCNMB1 (potassium calcium-activated channel subfamily M regulatory beta subunit 1)
- LAT (linker for activation of T cells)
- LCK (LCK proto-oncogene, Src family tyrosine kinase)
- LMOD1 (leiomodin 1)
- LSM11 (LSM11, U7 small nuclear RNA associated)
- MAP3K20 (mitogen-activated protein kinase kinase kinase 20)
- MRGPRF (MAS related GPR family member F)
- MSRB3 (methionine sulfoxide reductase B3)
- MYH11 (myosin heavy chain 11)
- MYL9 (myosin light chain 9)
- MYLK (myosin light chain kinase)
- MYOCD (myocardin)
- NDE1 (nudE neurodevelopment protein 1)
- NEXN (nexilin F-actin binding protein)
- OR10R2 (olfactory receptor family 10 subfamily R member 2)
- OSBPL5 (oxysterol binding protein like 5)
- PCSK7 (proprotein convertase subtilisin/kexin type 7)
- PDLIM3 (PDZ and LIM domain 3)
- PDLIM7 (PDZ and LIM domain 7)
- PGM5 (phosphoglucomutase 5)
- PIP5K1C (phosphatidylinositol-4-phosphate 5-kinase type 1 gamma)
- PITPNM2 (phosphatidylinositol transfer protein membrane associated 2)
- PKD1 (polycystin 1, transient receptor potential channel interacting)
- PLN (phospholamban)
- POPDC2 (popeye domain cAMP effector 2)
- PPP1R12A (protein phosphatase 1 regulatory subunit 12A)
- PPP1R12B (protein phosphatase 1 regulatory subunit 12B)
- PPP1R12C (protein phosphatase 1 regulatory subunit 12C)
- PTCRA (pre T cell antigen receptor alpha)
- PTGES3L (prostaglandin E synthase 3 like)
- PVRIG (PVR related immunoglobulin domain containing)
- RAB23 (RAB23, member RAS oncogene family)
- RAB9B (RAB9B, member RAS oncogene family)
- RAG2 (recombination activating 2)
- RNASEH2B (ribonuclease H2 subunit B)
- SATB1 (SATB homeobox 1)
- SEPTIN6 (septin 6)
- SH2D1A (SH2 domain containing 1A)
- SLMAP (sarcolemma associated protein)
- SMPD3 (sphingomyelin phosphodiesterase 3)
- SMTN (smoothelin)
- SPEG (striated muscle enriched protein kinase)
- SSBP2 (single stranded DNA binding protein 2)
- STARD9 (StAR related lipid transfer domain containing 9)
- SYNM (synemin)
- SYNPO2 (synaptopodin 2)
- TACR2 (tachykinin receptor 2)
- TAGLN (transgelin)
- TCF7 (transcription factor 7)
- TESPA1 (thymocyte expressed, positive selection associated 1)
- TFDP2 (transcription factor Dp-2)
- TGFB1I1 (transforming growth factor beta 1 induced transcript 1)
- TMIGD2 (transmembrane and immunoglobulin domain containing 2)
- TPM1 (tropomyosin 1)
- TPM2 (tropomyosin 2)
- TRAT1 (T cell receptor associated transmembrane adaptor 1)
- TSPAN2 (tetraspanin 2)
- TTC24 (tetratricopeptide repeat domain 24)
- USP20 (ubiquitin specific peptidase 20)
- ZAP70 (zeta chain of T cell receptor associated protein kinase 70)
- ZNF280D (zinc finger protein 280D)
